# dendrite

Organism: Homo sapiens
Source: Harmonizome dataset GO Cellular Component Annotations 2025
Set type: cellular component
Association: gene-cellular component associations from curated gene annotations
Measurement: association by literature curation

A neuron projection that has a short, tapering, often branched, morphology, receives and integrates signals from other neurons or from sensory stimuli, and conducts a nerve impulse towards the axon or the cell body. In most neurons, the impulse is conveyed from dendrites to axon via the cell body, but in some types of unipolar neuron, the impulse does not travel via the cell body. (Gene Ontology, GO_0030425)

Genes (282):
FGF13, BAG2, CYP46A1, SEPTIN14, TMEM266, PRKAA1, NSG2, ADGRB1, HTR4, MED12, COMT, EPHA4, CDK5R1, AZIN2, EPHB2, GCHFR, RAB17, HCN2, HDAC6, COBL, RIN3, AMIGO1, STRN, P2RY1, AKAP5,
GABRA4, ZWINT, MMP12, CHRFAM7A, BNIP3, HTR1B, CRHBP, NTRK2, STAT1, ADCY8, HTR1F, HTR5A, PRNP, DRD4, SEPTIN4, KCNC1, SLC32A1, GABRA3, LRRK2, HTR1E, PLK2, PTK2B, RAB27A, EPHB1, EPHA6,
SYT12, GABRG2, RPS6, NGF, NEURL1, CHRNA4, HTR2C, TMEM185A, RBM3, KPNA1, BRINP2, UHMK1, RELN, PI4K2A, MARK3, HOMER3, KIF1B, GPR179, HTR7, APOD, PRKCG, KCNB1, MARK1, ADCY2, CPEB4,
CORIN, NLGN4X, MYO1D, DHX36, HOMER1, GABRG1, EPHB3, HTR6, KCNA1, EPHA10, TENM2, PPP1R9B, GABRE, MCRS1, SARM1, ATCAY, CDK5, MAP1S, SRCIN1, LLGL1, KNDC1, TRAK2, PKN1, DHX34, EPHA3,
STRN4, HRH2, BIN1, ABITRAM, HRH4, MTMR2, MAPT, KIRREL3, ZNF385A, FZD4, HTR1A, KIF1C, HCN1, SHANK1, GSK3A, STRN3, RGS14, CALB1, CRHR2, BDNF, CHRNA3, VSTM5, NCDN, OPRM1, KCNK2,
SOD1, HTR2B, GSK3B, KCNC3, MPP2, NTF4, SLC8A1, SLC6A4, RPL28, GRM7, PDYN, HCN4, KIF1A, CPEB3, APOE, MAP1B, SACS, SLC4A8, MAGED4, METAP1, GRIA2, HTR2A, PNOC, ATP7A, ANK3,
CNIH3, EPHA5, EPHA7, DBN1, SLC8A3, PHAF1, NSG1, SLITRK2, KCNE3, ABL1, GPRIN1, NLGN1, WFS1, SKOR1, ALS2, INPP5A, PENK, TMEM222, KCNC2, RGS12, RGS8, ADORA1, ZFYVE27, TRIM9, CPT1C,
CALB2, ARHGAP44, RACK1, CAPN2, GRM5, FMR1, GRIA1, HAP1, CRIPT, BRINP1, APP, CNTNAP2, PPP1R9A, HTR1D, ELAVL4, SCGN, GABRA1, GIGYF2, STAU1, DIP2B, ATXN10, ZNF804A, NTF3, NR1D1, CDKL5,
SYAP1, SLC1A1, MAPK8IP3, SLC8A2, FARP1, C4A, BSN, DRD2, SLC5A7, CD2AP, MLPH, MARK2, DNER, CCR2, PRKAA2, MARK4, HOMER2, TRAPPC4, NPFF, EPHA8, TUBB3, EPHB6, DAGLA, MAGI2, HCN3,
KCNB2, CPNE6, BRINP3, HRH3, PRSS12, DYRK1A, KCNC4, ZC3H14, IL1RAPL1, THY1, DSCAM, CHRM3, SMOX, FYN, SLC6A6, C9orf72, CHRM4, SPG11, SAMD14, GABRA2, ADORA3, CHRM1, GPER1, LAMP5, ACAD9,
HIP1R, MAPK8, GPHN, SLC18A2, TSC22D4, GRIA4, METAP2, NSMF, NF1, CNIH2, CHRM2, KCNA2, GABRA5, KIF3B, KLHL1, GABRG3, SORBS2, PSEN1, ELFN1, LRP2, SGCE, RAB5A, SLC4A10, FYCO1, MAP6,
GRIK3, GABRA6, ARHGEF15, CHRM5, INSR, CLU, TRAK1

Link: http://amigo.geneontology.org/amigo/term/GO:0030425
